# autosomal dominant distal hereditary motor neuronopathy

Organism: Homo sapiens
Source: Alliance of Genome Resources disease annotations
Evidence codes: IEA electronic annotation

A spinal muscular atrophy that is characterized by progressive distal motor weakness and muscular atrophy of the peripheral nervous system without sensory impairment, that is caused by anterior horn cell degeneration, and that has material basis in autosomal dominant inheritance.

Associated genes (1):
- NARS1 (asparaginyl-tRNA synthetase 1): implicated via orthology, IEA based on DED81 (Sce)

Further genes annotated to more specific terms (16):
BAG3, BSCL2, CRYAA, CRYAB, DCTN1, EMILIN1, FBXO38, GARS1, HSPB1, HSPB3, HSPB8, REEP1, SLC5A7, SPTAN1, TRPV4, WARS1

Identifier: DOID:0111198
Synonyms: autosomal dominant dHMN; autosomal dominant distal hereditary motor neuropathy; autosomal dominant distal spinal muscular atrophy
Parent terms: is a autosomal dominant disease; is a spinal muscular atrophy
Child terms with annotated genes: autosomal dominant distal hereditary motor neuronopathy 15 (1); autosomal dominant distal hereditary motor neuronopathy 10 (1); autosomal dominant distal hereditary motor neuronopathy 11 (1); autosomal dominant distal hereditary motor neuronopathy 13 (1); autosomal dominant distal hereditary motor neuronopathy 7 (1); autosomal dominant distal hereditary motor neuronopathy 14 (1); autosomal dominant distal hereditary motor neuronopathy 5 (1); autosomal dominant distal hereditary motor neuronopathy 12 (1); autosomal dominant distal hereditary motor neuronopathy 2 (3); autosomal dominant distal hereditary motor neuronopathy 3 (1); autosomal dominant distal hereditary motor neuronopathy 4 (1); autosomal dominant distal hereditary motor neuronopathy 6 (1); autosomal dominant distal hereditary motor neuronopathy 9 (1); autosomal dominant distal hereditary motor neuronopathy 8 (1)
